microRNA set: Xkr8
Species: Mus musculus
Database: miEAA, miRTarBase mature

microRNAs (13):
- mmu-miR-340-3p
- mmu-miR-466l-3p
- mmu-miR-292a-5p
- mmu-miR-709
- mmu-miR-742-3p
- mmu-miR-706
- mmu-miR-290a-5p
- mmu-miR-298-5p
- mmu-miR-1199-5p
- mmu-miR-7b-5p
- mmu-miR-1967
- mmu-miR-1224-5p
- mmu-let-7b-5p
